# FOXA2

Organism: Homo sapiens
Source: Enrichr library Transcription Factor PPIs
Set type: proteins that physically interact with the named protein or belong to its complex

Genes (15):
- AKT1 (AKT serine/threonine kinase 1)
- ARNT (aryl hydrocarbon receptor nuclear translocator)
- EN2 (engrailed homeobox 2)
- EP300 (EP300 lysine acetyltransferase)
- GSC (goosecoid homeobox)
- HDAC3 (histone deacetylase 3)
- HIF1A (hypoxia inducible factor 1 subunit alpha)
- LHX1 (LIM homeobox 1)
- MIP (major intrinsic protein of lens fiber)
- NCOA1 (nuclear receptor coactivator 1)
- ONECUT1 (one cut homeobox 1)
- OTX2 (orthodenticle homeobox 2)
- PDX1 (pancreatic and duodenal homeobox 1)
- PPARGC1B (PPARG coactivator 1 beta)
- TLE1 (TLE family member 1, transcriptional corepressor)
